Organism: Gallus gallus
Source: Gene Ontology annotations
Aspect: biological process
Evidence codes: IEA electronic annotation

Genes annotated directly (1):
- CHRD (chordin): involved in, IEA

Further genes annotated to more specific terms (6):
- ATVR1 (serine/threonine-protein kinase receptor)
- DLL1 (delta like canonical Notch ligand 1)
- NR2F2 (nuclear receptor subfamily 2 group F member 2)
- PROX1 (prospero homeobox 1)
- RARA (retinoic acid receptor alpha)
- RBPJ (recombination signal binding protein for immunoglobulin kappa J region)

GO term: epithelial cell fate commitment
The process in which the developmental fate of a cell becomes restricted such that it will develop into an epithelial cell.
Identifier: GO:0072148
Parent terms: is a cell fate commitment; part of epithelial cell differentiation
Child terms with annotated genes: Sertoli cell fate commitment (1); endothelial cell fate commitment (5)
